Fanconi-Bickel syndrome
Caenorhabditis elegans, Alliance of Genome Resources disease annotations

A glucose metabolism disease characterized by hepatorenal glycogen accumulation, proximal renal tubular dysfunction, and impaired utilization of glucose and galactose that has material basis in homozygous or compound heterozygous mutations in the SLC2A2 gene on chromosome 3q26.2.

Identifier: DOID:0070562
Synonyms: FBS; glycogenosis, Fanconi type
Parent terms: is a autosomal recessive disease; is a glucose metabolism disease
Evidence codes: IEA electronic annotation

Associated genes (2):
- fdgt-1 (Facilitated glucose transporter protein 1): implicated via orthology, IEA based on SLC2A2 (Hsa)
- R09B5.11 (Facilitated glucose transporter homolog): implicated via orthology, IEA based on SLC2A2 (Hsa)
